GO term: mitochondrial RNA 3'-end processing
Species: Homo sapiens
Database: Gene Ontology annotations
Description: Any process involved in forming the mature 3' end of an RNA molecule transcribed from a mitochondrial genome; occurs in the mitochondrion.
Identifier: GO:0000965
Parent terms: is a mitochondrial RNA processing; is a RNA 3'-end processing
Child terms with annotated genes: mitochondrial mRNA 3'-end processing (2); mitochondrial tRNA 3'-end processing (4)
Aspect: biological process
Evidence codes: IBA biological aspect of ancestor; IDA direct assay; IMP mutant phenotype

Genes annotated directly (3):
- MTPAP (mitochondrial poly(A) polymerase): involved in, IDA PMID:21292163
- PNPT1 (polyribonucleotide nucleotidyltransferase 1): involved in, IMP PMID:18083837; IBA
- SUPV3L1 (Suv3 like RNA helicase): involved in, IMP PMID:19864255; IBA

Further genes annotated to more specific terms (6):
- ANGEL1 (angel homolog 1)
- ELAC2 (elaC ribonuclease Z 2)
- TRNT1 (tRNA nucleotidyl transferase 1)
- HSD17B10 (hydroxysteroid 17-beta dehydrogenase 10)
- TRMT10C (tRNA methyltransferase 10C, mitochondrial RNase P subunit)
- ANGEL2 (angel homolog 2)
